Organism: Homo sapiens
Source: Harmonizome dataset HPA Tissue Protein Expression Profiles (part 2 of 2)
Set type: tissue
Association: protein-tissue associations by differential expression of protein across tissues
Measurement: protein expression by immunohistochemistry

High expression, continued:
UACA, CCDC150, RSPO1, ANXA1, SNX4, PLLP, KRT83, NOP58, ST8SIA5, GAN, INSRR, CCNB2, RNF26, GOLIM4, EIF2B4, SLC4A10, TSPYL4, CCAR2, FSAF1, GRIN2D, RAB14, RRP36, ZKSCAN8, MTHFSD, B3GNT5,
RAD54L, LUM, IFNLR1, HAUS3, TBX18, GAS1, ANKS1A, NFE2L3, ZNF746, ZNF684, PHLPP2, APAF1, PLGRKT, PEX26, CEACAM4, LAGE3, AHNAK2, CNTNAP1, C4BPB, FN3KRP, TTC17, CXXC5, SREBF2, SRSF9, TMEM209,
CAVIN2, ZFP30, TP63, CRTAP, FAM216A, KIAA0232, ZNF583, RPL35, PPM1E, ARHGAP29, SLAIN2, PDLIM1, IZUMO3, EPS8L1, CIMAP1B, PJA1, KAT6A, MAN2B1, WRAP73, SLC35B3, ABCC11, GRB10, NOA1, SLC25A3, GULP1,
AGAP4, AGAP9, AGAP11, VPS33B, MAGEB17, LARGE1, DEFB131A, MVK, MPHOSPH8, GSDMA, ITPRIPL1, HRNR, CYGB, CFAP20, PCP4, HGSNAT, CAPN13, STK3, PROCA1, TRIM22, LMCD1, CACNB2, LRRN2, FXYD6, TRERF1,
CTAGE1, MRGPRG, IARS2, KCNJ13, ALCAM, HINT2, VAV1, KIF3A, PDPN, PLCB2, LRRTM1, EXOSC3, HRH1, TMEM52, SFT2D2, BCL11A, DCAF17, CUL1, PET117, SLC20A1, TSEN2, GLG1, SLC25A12, SMARCA5, RNF113A,
COG1, LINC02868, BTBD8, TBCD, ANKRD45, SFSWAP, CAMKK1, BSCL2, TRAPPC12, CYRIB, RACGAP1, BPNT2, MVB12B, NMT1, RPL21, SDHB, MNMIP1, CXCL12, ACAD9, SERAC1, CYTIP, SLC25A25, PSMD5, TFDP1, PRSS40A,
ZNF445, DGKE, DDX53, CKAP5, DBX1, MIEF1, TAF4, ARHGAP18, WNT7A, NCBP1, SPATA9, SH2D3A, WDR3, TMEM184B, NANOS1, TAC1, MTFR1L, CDKL3, ATP9A, GJB1, CDON, MCAT, CIB2, INTS6, PTDSS2,
PLAAT5, MSH3, PSMD7, LMO7, DHODH, STPG3, RIPK2, ZDHHC13, NDUFV2, SLC15A3, ZNF7, CDC25C, LZIC, C6orf120, GALNT5, EZH2, RPS20, EIF2AK2, POFUT2, SENP8, ZNF579, KLHDC3, IL22RA2, ENAH, ZBTB7A,
SRPK1, DFFA, PUSL1, GREM2, PGAP3, PLCXD2, AGPAT2, MAT2A, ZFYVE28, SUPT4H1, TNPO2, PDGFA, NTRK3, SPATA2L, STAC2, PRKAB1, DRC4, IFFO2, PHF12, TRIM29, CCDC28B, THAP6, ATRIP, LRBA, CDC50B,
ZNF816, DSE, ADPRH, CCT6A, ESD, E2F4, CEP170B, IDH3A, MAP3K7, RNF217, RNF14, CTSV, SKOR2, ECSIT, BLTP3A, SSC4D, ARHGEF11, PRDM2, PARP2, IBA57, SFRP5, ETF1, IRGQ, BCAS4, SCNN1B,
PNLDC1, KRT31, LMF2, TCEAL8, GTF2IRD1, WDR33, CFAP276, OSBP2, ZNF34, DYNC1I1, PRODH, HSD17B6, PIK3CA, ZNF200, CAMK1, PLK1, KHDRBS2, PSMG1, COXFA4L3, CLASRP, HIVEP3, FGF9, DTNB, HACD3, LGSN,
TMEM215, CRISPLD2, HMX2, NGFR, UST, ERICH6B, GPR156, GINS3, TRABD2A, TRABD2B, FKBPL, CAPN8, SLC10A7, RUVBL1, MATCAP1, CCDC39, INAFM1, ZNF596, PCBD2, BTBD1, JAML, C11orf96, CROCC, ARAP3, SORCS1,
ANKRD34B, UBA1, TRAF3IP3, IL7, DIS3L, CD274, USP54, PTH1R, WDR75, PIGR, ARLN, BPHL, MSANTD2, CANT1, C1QL2, HSPBP1, LIF, RAF1, MRPS31, KRT5, TYW1, SEPTIN10, PLEKHG1, RTTN, DERL3,
CRBN, ANKHD1-EIF4EBP3, ANKHD1, STARD5, MEGF8, MYSM1, TXLNB, PPP2R2B, TCIM, FHIP2B, ESRP2, KIF2A, FAM153A, FAM153B, RNF141, FBXO44, RRAGC, NHSL3, ARHGEF37, AMN, REV3L, HEXD, ATP5MC2, THAP2, KLC4,
SDHAF4, TIMM17B, GLT6D1, SLC10A6, NAT1, MCMBP, TUBA1B, TESK2, LOC102724054, RPL12, STAMBP, AGR2, ADTRP, TRMT11, B3GLCT, RFNG, PLXNB2, DUOX1, CCNT1, FAM3D, MBOAT1, RBM39, RPL4, TXN, FAM221A,
WNT10A, RGS4, LDHD, HOXC5, PCBP1, LEPR, CDC27, KRT24, PPL, SIAE, KLHL17, SLC26A10P, IARS1, LRRC34, IL17RC, RASSF8, MPP3, HOMEZ, EDC3, DMRTC2, SF3B4, ZNF526, NIBAN1, SORD, MAPK9,
PAK2, STIM2, PDK2, TTC8, ABHD14A, ADAMTS9, ARHGEF28, HOXA11, ZNF627, DRC7, CALN1, ALG1, CCDC126, EPS15L1, LDB2, MARK1, CSTF1, ENHO, ROPN1L, DDIT4L, HEPN1, IDO1, TOR1A, IDH3G, HLA-E,
PTPN14, IRX1, RIGI, FAM135B, ZFYVE19, ISG20L2, PRY, PRY2, SNX10, ARL15, TLR3, PHLDB1, C14orf180, ZNF345, NUP133, SORBS3, SLC8A3, THEMIS, TMEM125, TXNDC12, CEP162, FRMD1, COX11, BCL7A, ZNF282,
KIF17, FIP1L1, EIF3L, KCNJ4, ALK, TNIP3, ABCB8, MAPK15, BARD1, STXBP5, GPR132, UNC5CL, ADRM1, PTPRK, CLHC1, TADA2B, COQ7, IFT70A, CFC1, GPC6, CRIP3, AJAP1, TPRN, ANGPT1, VMA22,
POP7, PRPF6, RNF149, RBM23, CAMK1D, WDR54, SREK1IP1, KRT4, BLTP1, GK5, KCTD7, STRA13, ZPR1, XAGE3, SS18L1, SERP2, SERP1, DHX36, PRDM15, UBE2M, FOXN3, OVCH1, EXOC3L2, SRCAP, SSX2IP,
DACT1, GPNMB, CCDC68, ZXDB, ZXDA, TBX19, HSPA4L, TSNAX, ITPKA, ZBED8L, ZBED11, CDK16, SLC17A2, SON, PDCL2, C14orf119, AXIN2, SYAP1, FHL2, MRPL23, PZP, CIMAP1C, ARL8A, ITSN2, SCN2B,
HOXA2, ZNF333, ENPP3, EXTL2, OAT, CGN, KCND2, MLKL, TENM1, TRO, SIRT4, LCORL, PTK7, EIF2B3, C6orf47, GSC2, NT5DC4, POU6F2, GLRX2, ZNF662, COG7, IFNAR1, MOGAT1, SLC24A3, PITPNC1,
CDRT4, NUBPL, SPATS2L, IFT57, RELA, VIT, HSBP1L1, USH1G, RDH13, SLFN5, TSR2, FGFR3, SH3BP1, SERPINB6, SETDB1, TIMP3, DRAM2, EIF5, TMEM74, FAP, FJX1, PAOX, CLIP3, SLC9A9, ZNF860,
ZNF667, HDHD5, PRKAB2, FRAT2, MCHR1, QRSL1, NSUN7, STK11IP, SLC30A9, CEP131, GPR62, IKZF3, OXCT1, DEAF1, TMEM41B, SLC35H1, UGT2A1, PDPR, PDIA3, ZNF688, SOX9, DCHS2, OSTN, HSDL2-AS1, TIMM8A,
SERINC5, GMPR, MS4A6A, TRIM44, KCNJ10, NCOA5, PMM1, XPO1, TRIM24, CDK4, BTNL9, SLC35A3, SPIDR, ATP13A2, MIPEP, CREBBP, FLCN, TNFAIP3, CHODL, THRSP, DNM2, TRIM23, DHDDS, TMEM17, PCNX2,
FANK1, ATP5PO, GRIN2C, KIAA0753, IFT70B, TBCA, SDHAF2, PLEKHA3, OTUD5, GADD45GIP1, TRIP12, LAMTOR2, HEBP1, ZIK1, TRIR, CAV1, SLC6A6, LIPI, USP15, KRR1, WDR90, ST6GALNAC6, ADAMTS10, CATSPERB, MGAT5B,
LZTS1, THAP12, MAOB, STX2, TSKU, POLR1D, PC, PREB, CORO2A, EBAG9, AP3M2, PARD3, TTC32, NEBL, CT83, NAA15, ADI1, PPWD1, TGFBRAP1, KRT8, LOC100507670, MAB21L3, WDR64, PPP1R9A, EIF5A,
ANKS6, DHRS7, BTNL2, PFKFB2, CFAP36, CIAPIN1, ANKRD30B, ITGA2, KIAA1755, ELOVL7, SDF2L1, SMPD2, SLC38A6, RHBDD2, HDAC6, TMEM131L, SP9, BBS9, SRRM3, IL17RD, HSD17B2, HSPA8, UBA3, RBM3, SEC31B,
ZNF322, PCGF1, MAS1L, TMED2, SENP2, REXO4, TST, NLRP13, EHF, IFT20, FCMR, PIK3C2A, CNKSR3, RAB11FIP3, SKA2, ETFBKMT, MTNAP1, TREM1, FAM9B, ZC3H14, UGGT2, CELF3, CNNM3, LRRN4, YAE1,
OSCP1, CTTNBP2NL, PROM2, PAXX, MRPS7, PNISR, SAMD13, SZRD1, GPR137C, KIF24, LINC01565, MUC16, EFNB1, PRDM6, P4HTM, SH2D5, SLC41A1, SYMPK, CHRNB1, CLDN9, CLDN6, SYNJ1, SSUH2, NDUFA5, RITA1,
DSCC1, GUF1, SLAMF9, SAYSD1, EIF3K, NUP43, ARFGEF1, RHOBTB3, MRAS, FAM89B, SELENON, CD300E, CTAGE6, LACTB2, TMX4, MYO1A, VIPAS39, LRRN3, MTA3, GPX3, SLC25A21, PTGR1, ZSCAN5A, KATNB1, CEP15,
HCRT, ATP8B4, ZNF70, DCLK3, LINC02897, RNF175, AASS, FOXJ1, SYT17, HAP1, ACADS, LARP4B, NCKAP5L, GPAT3, TRIM4, LIG3, DYNC2H1, L3MBTL3, BICD1, TEX55, SPCS2, ITGB6, ALDH1B1, SUMO3, POLR3A,
TIPRL, SURF6, RPL13, ZNHIT1, REPIN1, ALOX12, WSCD1, CCNYL1, UPF3B, CHCHD2, CREB3L2, KIF2C, ZNF324, MEGF10, PTGER3, C4orf36, SLN, AQP5, BCL6, QPCTL, MYO3B, DIPK2A, C18orf32, GTPBP6, ROCK2,
ADAM32, SENP3, CFAP90, VMO1, BAX, SERPINF2, GPALPP1, FAM222A, CCDC158, HSD17B8, CRELD2, TUBB, SAMHD1, EMSY, AKT2, IFI27L2, OXER1, NEO1, SPATA21, ORAI3, FOXRED2, TRAF1, MPL, CRYBG1, LYSMD4,
STK38L, MRS2, TGFBR1, ERMAP, DUSP12, NUP107, IL36R, TSC22D2, TAGAP, FRA10AC1, ANAPC16, MRPL35, USP47, KEL, PACS1, OPN4, RTP2, KDM4E, HEATR6, TMEM39B, B4GALT3, MXRA7, AGO2, CAMSAP3, IFITM1,
PPP1R11, ZFHX3, DEPDC4, PLAC8, KCNF1, ATRX, POU6F1, RALY, ATXN2L, CBLL1, AK7, USP9X, UBTD1, CIMIP1, RSPH14, RRM2B, SH3BP2, HMCES, SUSD3, FBXO24, COX5A, EMX1, CLIP1, PJVK, TRADD,
BRWD3, APPL1, MIR224, TRUB1, CRIP1, OBSCN, SPATA31F1, RPH3AL, CD44, SLC26A2, NYNRIN, CTAGE15, DCUN1D3, NYAP2, NDUFS4, FLVCR2, CD163L1, RPL26, SEZ6L2, VAPA, GCNT2, PPIE, PHF3, ZC2HC1C, TRIM67,
MYG1, KRTAP20-3, ZNF143, LRRC39, ZNF37A, FXYD5, MDM4, MARS1, RPS4Y1, RPS4X, CCDC160, PPARD, TMEM127, ZBTB3, ZSCAN12, SEPHS2, ZNF354B, CERS4, AKAP8L, C10orf120, LARP4, DMTF1, TENT4B, VAPB, TM4SF5,
CRYBG3, PDZRN3, JAKMIP3, ZNF563, PSIP1, PLPPR4, PRR7, ZDHHC15, RLIM, SERINC4, KLHL13, KLHL9, TTLL12, ZNF580, OAZ2, IPO5, TASP1, FHAD1, ITPR3, APPL2, RWDD2A, UNC50, TMEM165, UTP18, FIGN,
DCAF11, DDX46, PRR25, EIF3CL, PARP8, GNPTG, SLC44A4, B9D2, VDAC2, CUL7, UTP25, ZNF428, ARRDC4, PRRT3, UBR3, RBMS2, NELFA, CILK1, TRPA1, FBXO33, CD59, ILRUN, KPNA7, ALKBH1, KANSL2,
TCF25, DRD1, CYB561, PLD4, APC, NCK1, ZC3HC1, POLR2A, EFNA3, FRMD3, GTF2H1, SIPA1L3, C1orf185, RTP4, GPR3, ABCG4, SLC6A8, FCHSD1, ACAT1, ANLN, POLD1, FAM78B, GTPBP4, C5AR1, TRAF6,
MAP3K15, SYT8, KIAA1191, TMEM266, ADGRF4, EIF2S2, KRT15, CRH, TRIP4, HSPB1, AKR1C3, PVRIG, LYG1, INPP4B, NPR3, RHOH, SSH3, RETNLB, SSC5D, HIGD1B, MTMR11, CIMIP2B, KHDRBS3, CWF19L2, ADAM7,
MX2, HK2, GRIK2, DHX38, PPP1R12C, SMIM24, NAV1, TBC1D19, SAMD4A, CSRNP2, SLC25A43, RAPGEF5, ILDR1, RGPD1, FIS1, TSEN15, GGACT, GALNT7, SLC25A20, CRYM, CYP2R1, C7orf25, MRPL34, VPS28, ID4,
RASD2, WDR72, SELENOV, DDO, MTCH2, SCCPDH, GARIN5A, SCAMP4, NR2F1, RPL38, TDRD9, TMEM26, S100Z, DRC12, PIWIL4, MAGI1, UNC93A, GTF2F2, ASXL3, SHISA6, FSTL5, CEP19, FNDC3B, RANBP2, ITGA11,
HEMK1, PEX14, SLC26A6, FRRS1, MSRB3, HOXA5, FLII, GRK5, AK8, DARS2, SPRYD7, FAM217A, NRCAM, PRIMA1, EVPL, SRP19, RTN4RL1, MGC34800, LOXHD1, MAGOHB, FCHSD2, DMAC1, FFAR4, ITGA3, TRIM52,
LSM6, C1orf94, IL10, HBS1L, PA2G4, INIP, ABCD3, FAM9C, MAGOH, KLHDC8A, ATP6V1A, PEX2, USF3, PAPOLA, HSPA1L, CAPNS1, ZNF703, DLX6, PNRC1, DCAF16, YAP1, POU4F3, MAPK6, FOXA1, TTF1,
ASCL3, NQO1, PROM1, MED24, VSIG8, TMT1A, TRIM38, NINL, ABCG1, MOCS3, C1orf116, MSANTD4, ARL4D, ARHGEF10, SERGEF, PCYT1A, C12orf76, ABTB1, ATP6AP1, DNAAF1, CDAN1, MAP7D3, SERTAD2, ALG9, ST7,
LRRC28, NELL2, DGCR8, KRT6B, NCAPG2, SLC22A23, AP2M1, SLX4, LINC01558, PSMD2, SDAD1, HDLBP, UROD, PTPA, NUP58, PDIA4, GSDMD, LLGL2, CYB5D2, PCDHB6, CPOX, ASTL, DPP3, C17orf75, SLC44A3,
HNRNPLL, LOC93432, BAG1, SLC10A4, FOXD3, ULK4, FAT1, ZBED4, KCNH5, LRRC14B, TNFRSF11A, SELENOT, TSTD1, SLC26A1, POMGNT1, CENPB, GALNT1, SUSD5, CHRNB3, MEN1, ITPRIP, PPIL4, SNX16, MAST2, SOWAHB,
KCNRG, NFE2L2, RPS14, CCT5, EIF4E1B, HIBADH, BRIX1, TPD52L3, TOMM40L, HLA-DOA, ETV3, TRPM7, PNRC2, MCU, RPF2, PPID, MED18, POM121, ERI3, ZNF569, MTMR10, PFN2, SLC30A1, GGN, RPL23,
ANP32E, UBQLN1, LINC00254, CACNA1D, LIMA1, FIG4, OOSP1, SERTAD4, OCLN, FGFR1OP2, HSF1, SLC39A2, MTFR2, CDC42BPG, NKAIN1, HSD17B11, POLR2H, P2RX2, PLA2G5, KCTD20, ENPP4, MTHFD1L, TM2D1, CLDN7, FDFT1,
CHEK2, XPNPEP3, TMEM171, ACAP3, DYM, HTR1F, GPM6B, LRP5L, TP53BP2, LSG1, UBD, ARL6IP4, LINC01620, TMEM229B, OR4C3, PARP16, PHLDA2, SIRT3, IRF7, NIPSNAP3B, HAT1, SYT9, XKRX, PLD2, ACOT11,
SPINT1, ZC3H7A, ADARB2, SLC22A24, POLR1G, CMYA5, FCRL3, PLPPR5, ERLIN1

Low expression (300):
PRELID3B, TMEM47, FAM182B, CSMD2, SLC25A1, TATDN1, ZNF285, RNASEH2B, CCDC43, SLC9A6, PARS2, ITGB5, TMEM45A, ZNF276, ACACB, CAPN6, C12orf60, SARS1, BRD9, CPNE3, ESS2, COL10A1, NME9, RNF138, CMC2,
GARIN5B, RASSF4, ZCCHC9, FLOT2, TTC39A, CHRDL2, ACSM5, CALU, TESMIN, EMP2, RIN1, POM121L2, SNORA41, CEP89, PIGL, TRAPPC4, NDUFS6, NDUFC2, NDUFC2-KCTD14, MAP3K13, C2orf66, ARHGAP19, MFAP3, NUB1, SYT10,
CCDC182, DCDC2C, ALS2, EDEM1, PPP2R1A, TTLL11, CLPB, FKBP4, DACH2, VGLL4, KPNA1, AHCY, UGT1A6, XAGE1B, MCM4, UBE2L6, CNNM1, TPM4, COQ10B, TSEN54, FHOD3, LRRC2, DNAH17, PDCD11, HPF1,
TMEM141, IL23A, STMN1, COPS9, NAP1L5, DOCK6, SPCS3, IDNK, ST7-OT4, ARL17B, ARL17A, ZNF227, LMAN2L, APOE, KIFC1, PXDN, CTIF, ELOVL6, GART, GALNT14, LRTM2, FETUB, ZNF304, ARL10, ATP11AUN,
GDF6, SLC6A5, XPOT, FAM241A, WFS1, EVI2B, PPM1L, LARP6, JADE1, UBE2D4, UBE2D2, UBE2D3, UBE2D1, GDNF, ABTB2, M6PR, NIM1K, MXD1, NOSTRIN, ATP13A4, ZIM3, ABHD8, PARK7, ATP2C2, TBR1,
ALPL, DAAM2, RNF214, ESYT2, SLC11A1, PRPF40A, PLCD1, ARHGAP22, TAS2R42, ANKRD18B, ANKRD18A, BTG1, ZDHHC11, ZDHHC11B, SPMIP7, ZNF277, FHIP1B, ELP3, SGSH, TYW3, SNX2, EIF4EBP1, NOG, MGAT4C, BMP1,
MBIP, TLN2, COL25A1, RASSF9, HDAC8, LRRC74B, ZNF324B, KDM1A, PRDM4, TRIML2, VAC14, OR1S2, OR1S1, BBX, LAMP5, PPP1CA, GJA1, SLC6A15, CD86, ARFGAP1, CSRP2, CSRP1, NIT1, PGAM5, SOCS4,
MMP3, LOC101929829, GRIK3, MMP16, PTGS1, PFDN1, AIFM1, ACSL6, UBC, NEU1, KCNT2, EMILIN2, PRKCZ, DCAF4L2, CCRL2, IQCJ, NLRP10, ISLR, COA4, ENPEP, BAIAP2L2, RPS9, GUSB, IL18RAP, C6orf141,
PEBP1, TSACC, PHF19, SEMA3E, C18orf63, IFIT3, SLMAP, SLC16A1, VAMP4, MPC2, VSTM2L, DCUN1D5, TRMT13, GJD2, ST3GAL2, UPK3B, GPR152, ZNF317, DDTL, OAS2, VPS53, COL5A1, PCDHB15, ACO1, ZNF354A,
FASTKD4, KRT37, NAAA, SLC5A5, WDR86, CCNL1, ZNF783, MYLK3, HIVEP1, CFAP141, ATF5, ATRNL1, BNC2, IGSF1, LTA, LYPD6B, PRSS27, MIEN1, IL15, LOC100129603, LRRC20, KCNA10, USP6, BMP4, GABARAPL1,
PCDH10, PRR32, CAB39L, YJU2, SH2D4B, IL1RAP, ZC3H3, WDR46, GALT, CCDC144A, HSD17B14, LOC100507855, LUZP2, HPGD, MRTO4, PAG1, SPATS2, CIART, SLC5A12, CMTM1, ATP2B3, RRM1, C1orf141, RNF7, VWA5A,
AURKB, SMCO3, IST1, SVIL, FUT6, FUT3, FUT5, CD47, WNT2, PEAR1, LSM5, AZIN1, SLC25A17, TSC22D4, ERCC6L2, SH3BGRL, ZNF682, NQO2, LDAF1, PNMA2, RALB, XKR9, GEN1, HDHD2, TBC1D25

Set: nasopharynx
The upper part of the throat behind the nose. An opening on each side of the nasopharynx leads into the ear. (BRENDA Tissue and Enzyme Source Ontology, BTO_0000662)
